GO term: glucosaminyl-phosphatidylinositol O-acyltransferase activity
Species: Homo sapiens
Database: Gene Ontology annotations
Description: Catalysis of the reaction: 6-(alpha-D-glucosaminyl)-1-(1,2-diacyl-sn-glycero-3-phospho)-1D-myo-inositol + fatty acyl-CoA = 2-acyl-6-(alpha-D-glucosaminyl)-1-(1,2-diacyl-sn-glycero-3-phospho)-1D-myo-inositol + CoA.
Identifier: GO:0032216
Synonyms: glucosaminyl-phosphotidylinositol O-acyltransferase activity
Parent terms: is a acyltransferase activity, transferring groups other than amino-acyl groups
Aspect: molecular function
Evidence codes: IBA biological aspect of ancestor; IEA electronic annotation; ISS sequence or structural similarity

Genes annotated directly (1):
- PIGW (phosphatidylinositol glycan anchor biosynthesis class W): enables, ISS; IBA; IEA
